Organism: Homo sapiens
Source: MSigDB 2026.2.Hs, BioCarta pathways

Members (21):
- MAP3K1 (mitogen-activated protein kinase kinase kinase 1)
- AIFM1 (apoptosis inducing factor mitochondria associated 1)
- RELA (RELA proto-oncogene, NF-kB subunit)
- BAX (BCL2 associated X, apoptosis regulator)
- TRAF2 (TNF receptor associated factor 2)
- FADD (Fas associated via death domain)
- NSMAF (neutral sphingomyelinase activation associated factor)
- SMPD1 (sphingomyelin phosphodiesterase 1)
- BAD (BCL2 associated agonist of cell death)
- MAPK3 (mitogen-activated protein kinase 3)
- TNFRSF1A (TNF receptor superfamily member 1A)
- NFKB1 (nuclear factor kappa B subunit 1)
- MAP2K4 (mitogen-activated protein kinase kinase 4)
- MAP2K1 (mitogen-activated protein kinase kinase 1)
- MAPK1 (mitogen-activated protein kinase 1)
- TRADD (TNFRSF1A associated via death domain)
- BCL2 (BCL2 apoptosis regulator)
- RAF1 (Raf-1 proto-oncogene, serine/threonine kinase)
- MAPK8 (mitogen-activated protein kinase 8)
- RIPK1 (receptor interacting serine/threonine kinase 1)
- CASP8 (caspase 8)

Gene set: BIOCARTA_CERAMIDE_PATHWAY
Ceramide Signaling Pathway. Over 1,000 papers and reviews have been written about the role of ceramide in the production of programmed cell death or apoptosis. Ceramide is a sphingosine-based lipid-signaling molecule involved in the regulation of cellular differentiation, proliferation, and apoptosis. This diagram represents some of the current understanding of the cascades that couple ceramide to specific signaling pathways. These cascades illustrate that ceramide can be a growth stimulus or proapototic signal. The ultimate ceramide action is determined within the context of other stimuli and by the subcellular topology of its production and is cell-type specific. There are 2 forms of sphingomyelinase, acid (acid-sphingomyelinase:A-SMase) and neutral (neutral-sphingomyelinase N-SMase), that can produce ceramide. TNF-alpha can stimulate either form of sphingomyelinase as can other death receptors. Different domanis of TNF-alpha stimulate the different Smases. N-SMase stimulation is enhanced by the receptor for activated-C kinase 1 (RACK1). The activity of each form is dependent on the local intracellular pH. In the illustration the forms are seperated to reduce confusion however ceramide produced by either method can stimulate either cascade depending on the presence of specific co-factors and activators. A-SMase has been recognized as one of the required molecules to mediate proapoptotic signalling in cell death induced by a diverse array of stresses such as H2O2, Heat, UV exposure and Radiation. ROS generation in mitochondria activates caspase-3 via cooperation of cytochrome c, Aif and caspase-9 and stimulates or increases ceramide generation through A-SMase in a proaptotic activation cycle. Caspase-3 further increases its own activation by proteolytically cleaving ceramide inhibited catalase which is an inhibitor of ROS generation. Ceramide-activated protein kinase(CARK) also known as Kinase Supressor of RAS (KSR) activity is in some cases the switch point in the balance between proapoptotic and antiapoptotic signals and is also cell-type specific. In endothelial cells for example the activation of KSR is required for apoptosis. In contrast in epithelial cells activation of KSR is required for cell proliferation. An additional switch point is the availability of Bad in the cell. Activation of KSR leads to further mitocondrial stimulation or association with RAS and activation of the Raf1 cascade leading to proliferation or differentiation.
